Organism: Homo sapiens
Source: miEAA, miRTarBase mature

microRNAs (4):
- hsa-miR-23b-3p
- hsa-miR-1-3p
- hsa-miR-125b-5p
- hsa-miR-193b-3p

microRNA set: ILVBL
